pointed-end actin filament capping
Danio rerio, Gene Ontology annotations

The binding of a protein or protein complex to the pointed (or minus) end of an actin filament, thus preventing the addition, exchange or removal of further actin subunits.

Identifier: GO:0051694
Synonyms: minus-end actin filament capping activity; minus-end F-actin capping activity; pointed-end actin capping activity; pointed-end F-actin capping activity
Parent terms: is a actin filament capping
Aspect: biological process
Evidence codes: IEA electronic annotation

Genes annotated directly: involved in, IEA (7):
lmod1a lmod2a tmod1 lmod1b lmod3 lmod2b tmod2
